GO term: transporter complex
Species: Gallus gallus
Database: Gene Ontology annotations
Description: A protein complex facilitating transport of molecules (proteins, small molecules, nucleic acids) into, out of or within a cell, or between cells.
Identifier: GO:1990351
Parent terms: is a protein-containing complex
Child terms with annotated genes: transmembrane transporter complex (340); glucose transporter complex (1); peroxisomal importomer complex (2); phospholipid-translocating ATPase complex (10); intermembrane lipid transporter complex (5)
Aspect: cellular component
Further genes annotated only to more specific terms: 357
Evidence codes: IEA electronic annotation

Genes annotated directly (3):
- CHP1 (calcineurin like EF-hand protein 1): part of, IEA
- ERGIC2 (ERGIC and golgi 2): part of, IEA
- ERGIC3 (ERGIC and golgi 3): part of, IEA
